Organism: Homo sapiens
Source: singleCellBase
Tissue: Spleen

Markers, PMID 31892341 (4):
- CDK1 (cyclin dependent kinase 1)
- MKI67 (marker of proliferation Ki-67)
- TUBB (tubulin beta class I)
- H2AZ1 (H2A.Z variant histone 1)

Cell type: Dividing cells, Spleen
Papers: scRNA-seq assessment of the Human lung, spleen, and esophagus tissue stability after cold preservation
